Disease: Juvenile arthritis
Species: Homo sapiens
Database: DisGeNET, all sources
UMLS: C3495559
Class: Disease or Syndrome

Score 0.3 or more (131):
- ADCY7 (adenylate cyclase 7)
- SMAD3 (SMAD family member 3)
- JMJD1C (jumonji domain containing 1C)
- IL1RN (interleukin 1 receptor antagonist)
- CTLA4 (cytotoxic T-lymphocyte associated protein 4)
- SLC11A1 (solute carrier family 11 member 1)
- LPP (LIM domain containing preferred translocation partner in lipoma)
- BTG3 (BTG anti-proliferation factor 3)
- NDEL1 (nudE neurodevelopment protein 1 like 1)
- CD14 (CD14 molecule)
- CXCL1 (C-X-C motif chemokine ligand 1)
- OSM (oncostatin M)
- CXCR4 (C-X-C motif chemokine receptor 4)
- ACP3 (acid phosphatase 3)
- ALOX12 (arachidonate 12-lipoxygenase, 12S type)
- AQP9 (aquaporin 9)
- AREG (amphiregulin)
- RERE (arginine-glutamic acid dipeptide repeats)
- BTG1 (BTG anti-proliferation factor 1)
- C8B (complement C8 beta chain)
- CALD1 (caldesmon 1)
- CD8B (CD8 subunit beta)
- CLU (clusterin)
- CREM (cAMP responsive element modulator)
- DAPK1 (death associated protein kinase 1)
- GADD45A (growth arrest and DNA damage inducible alpha)
- DDIT3 (DNA damage inducible transcript 3)
- HBEGF (heparin binding EGF like growth factor)
- DUSP1 (dual specificity phosphatase 1)
- DUSP2 (dual specificity phosphatase 2)
- DUSP4 (dual specificity phosphatase 4)
- EGF (epidermal growth factor)
- EGR1 (early growth response 1)
- ELF2 (E74 like ETS transcription factor 2)
- CTTN (cortactin)
- ETV6 (ETS variant transcription factor 6)
- FCGR1A (Fc gamma receptor Ia)
- FOS (Fos proto-oncogene, AP-1 transcription factor subunit)
- FOSB (FosB proto-oncogene, AP-1 transcription factor subunit)
- FOSL2 (FOS like 2, AP-1 transcription factor subunit)
- GMPR (guanosine monophosphate reductase)
- GNG11 (G protein subunit gamma 11)
- GP1BB (glycoprotein Ib platelet subunit beta)
- H2AC8 (H2A clustered histone 8)
- NRG1 (neuregulin 1)
- HSPA6 (heat shock protein family A (Hsp70) member 6)
- IGF1R (insulin like growth factor 1 receptor)
- CXCR2 (C-X-C motif chemokine receptor 2)
- ITGA2B (integrin subunit alpha 2b)
- ITGB5 (integrin subunit beta 5)
- JUN (Jun proto-oncogene, AP-1 transcription factor subunit)
- KCNJ15 (potassium inwardly rectifying channel subfamily J member 15)
- KRAS (KRas proto-oncogene, GTPase)
- MAP2 (microtubule associated protein 2)
- MSN (moesin)
- NR4A2 (nuclear receptor subfamily 4 group A member 2)
- OLR1 (oxidized low density lipoprotein receptor 1)
- PER1 (period circadian regulator 1)
- PGM5 (phosphoglucomutase 5)
- PLAUR (plasminogen activator, urokinase receptor)
- PLOD2 (procollagen-lysine,2-oxoglutarate 5-dioxygenase 2)
- MAPK1 (mitogen-activated protein kinase 1)
- PROS1 (protein S)
- SLC2A3 (solute carrier family 2 member 3)
- STAT3 (signal transducer and activator of transcription 3)
- STIM1 (stromal interaction molecule 1)
- TCF7L2 (transcription factor 7 like 2)
- TFDP1 (transcription factor Dp-1)
- TFPI (tissue factor pathway inhibitor)
- THBS1 (thrombospondin 1)
- TNFAIP6 (TNF alpha induced protein 6)
- TUBB2A (tubulin beta 2A class IIa)
- UBE2E1 (ubiquitin conjugating enzyme E2 E1)
- RNF103 (ring finger protein 103)
- NR4A3 (nuclear receptor subfamily 4 group A member 3)
- DYSF (dysferlin)
- H2BC8 (H2B clustered histone 8)
- MAD1L1 (mitotic arrest deficient 1 like 1)
- TNFRSF10C (TNF receptor superfamily member 10c)
- CD83 (CD83 molecule)
- KLF4 (KLF transcription factor 4)
- B4GALT5 (beta-1,4-galactosyltransferase 5)
- PCYT1B (phosphate cytidylyltransferase 1B, choline)
- UBE3C (ubiquitin protein ligase E3C)
- MTSS1 (MTSS I-BAR domain containing 1)
- FCHSD2 (FCH and double SH3 domains 2)
- RHOBTB1 (Rho related BTB domain containing 1)
- PLK2 (polo like kinase 2)
- WASF3 (WASP family member 3)
- FAXDC2 (fatty acid hydroxylase domain containing 2)
- PACSIN2 (protein kinase C and casein kinase substrate in neurons 2)
- R3HDM2 (R3H domain containing 2)
- TNIK (TRAF2 and NCK interacting kinase)
- BLTP3B (bridge-like lipid transfer protein family member 3B)
- AVL9 (AVL9 cell migration associated)
- TTLL5 (tubulin tyrosine ligase like 5)
- STAB1 (stabilin 1)
- KAT6B (lysine acetyltransferase 6B)
- MAFF (MAF bZIP transcription factor F)
- TNFAIP8 (TNF alpha induced protein 8)
- SIPA1L1 (signal induced proliferation associated 1 like 1)
- FOXP1 (forkhead box P1)
- ASAP1 (ArfGAP with SH3 domain, ankyrin repeat and PH domain 1)
- MEX3C (mex-3 RNA binding family member C)
- MS4A4A (membrane spanning 4-domains A4A)
- WWOX (WW domain containing oxidoreductase)
- RBM47 (RNA binding motif protein 47)
- FAM20A (FAM20A golgi associated secretory pathway pseudokinase)
- ETNK1 (ethanolamine kinase 1)
- ZFAND3 (zinc finger AN1-type containing 3)
- HERPUD2 (HERPUD family member 2)
- SH3BGRL2 (SH3 domain binding glutamate rich protein like 2)
- AKAP19 (A-kinase anchoring protein 19)
- MAML2 (mastermind like transcriptional coactivator 2)
- ACRBP (acrosin binding protein)
- AOPEP (aminopeptidase O (putative))
- MIR22HG (MIR22 host gene)
- SLC22A16 (solute carrier family 22 member 16)
- ANKRD9 (ankyrin repeat domain 9)
- BEND2 (BEN domain containing 2)
- CMTM2 (CKLF like MARVEL transmembrane domain containing 2)
- SIK1 (salt inducible kinase 1)
- RASGEF1B (RasGEF domain family member 1B)
- CAMSAP1 (calmodulin regulated spectrin associated protein 1)
- ZFC3H1 (zinc finger C3H1-type containing)
- APOBEC3A (apolipoprotein B mRNA editing enzyme catalytic subunit 3A)
- C9orf72 (C9orf72-SMCR8 complex subunit)
- NEAT1 (nuclear paraspeckle assembly transcript 1)
- TREML1 (triggering receptor expressed on myeloid cells like 1)
- LILRA5 (leukocyte immunoglobulin like receptor A5)
- MYZAP (myocardial zonula adherens protein)

Score 0.1 to 0.3 (56):
HLA-DRB1, IL6, PTPN22, IL2RA, MIF, STAT4, VTCN1, LACC1, PTPN2, CD247, IL23R, ACP5, IL2RB, ZMIZ1, ANKRD55, REEP3, DAG1, FUT2, GPR35, HLA-A, HLA-DPB1, IL1A, IL1B, IL10, SUOX,
TNF, CACNA1I, TNFSF15, TSBP1, ATXN2L, FNBP1, ADGRL2, CRB1, NRBF2, IGF2-AS, TIMMDC1, ATG16L1, ERAP2, CARD9, DCLRE1C, CSMD1, CTTNBP2, NKD1, ANKRD30A, LRRK2, RBM45, CCDC26, ANGPTL5, FAM169BP, LURAP1L,
C1orf141, CARINH, INS-IGF2, LINC01250, TSBP1-AS1, LINC00993

Score below 0.1, mostly text-mined (263):
CCR5, IFNG, IL4, FOXP3, CRP, ESR1, HLA-DQA1, IL17A, TRAF1, CXCR3, IL2, IL18, MEFV, S100A12, DEK, NLRP3, IL6R, ISG20, TNFRSF11B, TLR4, ERAL1, CRYGD, GH1, GZMB, HSPD1,
CXCL8, MMP9, MTHFR, VDR, UNC13D, MIR146A, CCR4, COMP, CSF2, FLNB, HLA-B, HLA-C, HLA-DQB1, HLA-DRB3, HMGB1, IGF1, IL6ST, CXCL10, IRF1, IRF5, MBL2, MMP3, MTX1, PRKCQ, PSMA6,
PSMB9, S100A8, CCL3, CCL5, SPP1, TAP1, TRBV20OR9-2, TIMP1, TIMP2, TLR2, TNFAIP3, TNFRSF1A, VEGFA, VIL1, TNFSF11, USO1, TNFRSF11A, NXF1, CD226, NLRP1, SEC14L2, HSPA14, IL21, IL33, LINC01193,
MIR155, ACACA, ADA, ADRB2, ACAN, AMH, ANXA11, FAS, AR, ARR3, ATIC, ATM, BCL2, BGLAP, BMP4, C2, C4A, C4BPA, C5, CALCR, CASR, CAT, CD28, ENTPD1, LRBA,
CDK6, CHIT1, CCR7, CNR2, CSF3, CTNNB1, CXADR, DHCR7, DPP4, ATN1, SLC26A2, ELK3, FBN1, FCN2, GAS6, GATA3, GEM, GHR, GSTM1, GSTP1, GSTT1, HFE, HIF1A, HLA-DPA1, HLA-DRB5,
HLA-G, HMOX1, HNF4A, HYAL1, ICAM1, IFN1@, IFNA1, IFNA13, IGHG3, IL4R, IL7R, IL13, IRAK1, ITPA, KIF5A, KIR2DL1, KIR2DL2, KIR2DL3, KIR2DS1, KIR2DS4, KIR3DL1, KIR3DL2, KIR3DS1, AFF3, LBP,
LEP, LIG4, LTA, LYZ, MECP2, CIITA, MME, MMP1, MMP2, MMP8, NCAM1, NFKBIA, NGF, GNE, NOS3, NT5E, PDCD1, ABCB1, PRF1, PRKAR1A, PRNP, PSMA3, PSMC6, PTPRC, PTX3,
RAB27A, RBP3, BRD2, S100A1, S100A9, S100B, SAA1, SAG, ATXN2, CCL2, CCL19, CCL20, CCL21, CXCL6, CXCL11, SELE, SELP, SLC19A1, SNAI1, SPG7, STAT1, STXBP2, TAP2, PRDX2, TGFB1,
TGM2, TLR3, TNFRSF1B, TP53, TTN, TWIST1, TYK2, VCAM1, VIM, CDR3, DGKZ, ABCC3, CCN6, KSR1, SH2D2A, PSTPIP1, IL32, NCR2, PRORP, HDAC9, BMS1, NR1I3, SH2B3, ABCB6, NAMPT,
TRIM13, HMGB1P5, POSTN, CXCR6, CCL27, CARD8, CLEC16A, PADI4, ACAD8, IL37, CD274, MBL3P, LINC00328, TLR7, IL23A, ERAP1, TREM1, SIAE, RSBN1, ZNF395, CXCL16, CARD14, NAA25, TLR10, NT5C1A,
EBPL, FCRL3, HT, PYDC1, FAM177A1, SUMO4, SERPINA2, MIR125A, MIR204, MIR21, WG, CXADRP1, KIR2DS2
